Organism: Caenorhabditis elegans
Source: Alliance of Genome Resources disease annotations
Evidence codes: IEA electronic annotation

Associated genes (4):
- cct-4 (T-complex protein 1 subunit delta): implicated via orthology, IEA based on Cct4 (Rno)
- sptl-1 (Serine palmitoyltransferase 1): implicated via orthology, IEA based on Spt-I (Dme)
- unc-104 (Kinesin-like protein unc-104): implicated via orthology, IEA based on KIF1A (Hsa)
- wnk-1 (Serine/threonine-protein kinase WNK): implicated via orthology, IEA based on WNK1 (Hsa)

Further genes annotated to more specific terms (9):
zfh-2, cct-5, sptl-3, elpc-1, rfc-1, elpc-3, atln-1, sptl-2, vab-10

Disease: hereditary sensory and autonomic neuropathy
A neuropathy characterized by axonal atrophy and degeneration, exclusively or predominantly affecting the sensory neurons, and variable autonomic dysfunction that has material basis in an inherited mutation. Loss of pain and temperature sensation is an early and predominant, but not universal, symptom.
Identifier: DOID:0050548
Synonyms: congenital sensory neuropathies; congenital sensory neuropathy; hereditary sensory and autonomic neuropathies; hereditary sensory neuropathies; hereditary sensory neuropathy; hereditary sensory radicular neuropathy
Parent terms: is a polyneuropathy; is a neuropathy; is a Nervous System Heredodegenerative Disorders; is a Nervous System Malformations
Child terms with annotated genes: autosomal recessive sensory neuropathy with spastic paraplegia (1); cerebellar ataxia, neuropathy, and vestibular areflexia syndrome (1); hereditary sensory and autonomic neuropathy type 6 (1); hereditary sensory and autonomic neuropathy type 2 (2); hereditary sensory and autonomic neuropathy type 1 (4); Marsili syndrome (1); familial dysautonomia (2)
